ZRSR2
Homo sapiens, Enrichr library Enrichr Submissions TF-Gene Coocurrence

Set type: genes that most often occur with a transcription factor in gene lists submitted by users
Resource: http://amp.pharm.mssm.edu/Enrichr

Genes (299):
KLF6, CCND1, IER3, BTG1, LRIG1, H1-2, DPYSL2, HSPH1, WSB1, NDUFA1, EIF3B, CDKN1A, BAZ2B, KDM6A, JUNB, CASK, DUSP1, CALD1, GADD45A, MCL1, TRAF3, UPF3B, PGK1, CISD2, IRS2,
BMS1, TSPYL2, HMGA1, BHLHE40, ARF4, DDIT3, RPS24, PPRC1, PITRM1, ENC1, SARS1, MRPS12, U2AF1, DNAJA1, PIK3R1, COLEC11, EZH2, NUCLEOLIN, MRTFA, DDR2, USP9X, HMGCS1, SQSTM1, AARS1, FANCA,
ETS2, EIF3A, NOP2, HMGB2, MAT2A, DHX15, MRPS7, FDFT1, SH3KBP1, PSIP1, TXNIP, LAMP2, THOC2, ATRX, SAT1, RPS6KA3, SMC3, ABCB1, DUSP6, UBA1, WAC, SMC1A, RBMX, RSL1D1, RPL23,
PRPF38B, RPS4X, KLF4, HNRNPU, CHD6, PNISR, AIFM1, HNRNPA2B1, TBL1X, IFRD1, CELSR1, MED12, CHD3, EIF1AX, ID2, TOP1, SRSF11, RSRC2, RBM10, POLR1G, HTATSF1, TSC22D1, CTDSP2, DNPEP, FOS,
RBM25, RBBP7, SRCAP, GPI, NFIL3, FNBP4, SMS, PTPN2, PRKCSH, NCOA3, SNRNP70, PRG2, PDPK1, SERPINB8, TIMP1, TARDBP, FHL1, ZFP36L1, JAK2, MCM6, PPP1R15A, DNAJC2, ANP32B, ZFP36, SFPQ,
NFKBIZ, VIM, MLF2, RRM2, TNFAIP3, SF3B1, GTPBP4, DHX8, AP1S2, PRDX4, GNL3L, ITM2C, IVNS1ABP, ATP6AP2, HSPB1, YTHDC1, ARAF, RUNX1, ANXA1, GNAS, SLC3A2, DUSP5, POLR1B, SLC7A5, NASP,
PLK2, ATIC, TSC22D3, DDIT4, WDR43, DDX10, BTG2, EIF2S2, SRSF2, BCOR, NOP58, SRSF5, USP11, FMR1, ZFX, FTSJ3, ZFP36L2, MCM7, PKM, LGALS1, SMIM29, STAG2, BASP1, GDF15, RPL31,
BEX3, PABPC1, PA2G4, EGR1, RBM39, HSPA5, NFKBIA, DKC1, CSTB, HNRNPA1, TFRC, TAF15, ATF3, PMAIP1, TINAGL1, EIF1, RAB9A, FLNB, RBM6, SGK1, CITED2, ATF4, BCL6, DDX3X, FABP5,
BCLAF1, FKBP5, SRRT, PNN, EEF1A1, PRNP, ACOT9, ALDOC, EPRS1, KHSRP, ALG13, ACTB, NUDC, MSN, UBQLN2, AHNAK, WTAP, SLTM, MT2A, JUN, CCNL1, MYC, RGS2, NOP56, PRPS2,
FYN, WARS1, OGT, SMARCA1, ABCF1, HMOX1, PDHA1, TOP2A, PLEC, PIGU, LAP3, SH3BGRL, RAN, EMD, NPM1, HUWE1, CIRBP, GNL2, MRPL41, ODC1, HNRNPH1, DDOST, ZFHX3, NAA10, HSP90AB1,
PPIG, TAF1D, LUC7L3, SLC25A5, SOCS2, ANKRD12, PGF, SET, HSP90AA1, HOOK1, EIF5, PTP4A3, EIF4A2, CLK4, SSB, GADD45B, NOL6, FEM1C, HSPA8, OFD1, IER2, RRP12, NAPSA, SRSF3, TGIF1,
LAS1L, ACSL4, FZD9, PXDN, HOOK2, HERPUD1, NDRG1, DDX21, HSPA9, SLC6A8, SRSF7, RBBP6, SERBP1, PRP4K, SBDS, PRKX, AURKB, HIF1A, TMSB4X, CBLB, PKN1, ASNS, BRD2, TCEAL9
